ULIXERTINIB
Homo sapiens, Harmonizome dataset DGIdb Drug Targets 2026

Link: https://dgidb.org/results?searchType=drug&searchTerms=ULIXERTINIB
Set type: drug
Association: protein-drug associations by data aggregation and curation
Measurement: association by data aggregation

Genes (9):
EPHB2 FBXW7 CDKN2A BRAF NRAS MAP2K1 MAPK3 HRAS MAPK1
